Set: PMC2682371__F2
Species: Homo sapiens
Database: Harmonizome dataset PFOCR Pathway Figure Associations 2024
Description: ErbB proteins are type I transmembrane receptor tyrosine kinases (Pathway Figure Optical Character Recognition, )
Study: PMC2682371
Link: https://pfocr.wikipathways.org/figures/PMC2682371__F2.html
Set type: pathway
Association: protein-pathway associations extracted from figures in published literature
Measurement: association by literature curation

Genes (10):
STAT3 ERBB3 EGFR SOST MTOR SRC ERBB4 FOS AK1 MYC
